# MG(22:2(13Z,16Z)/0:0/0:0)

Organism: Homo sapiens
Source: Harmonizome dataset HMDB Metabolites of Enzymes
Set type: metabolite
Association: protein-metabolite associations by manual literature curation
Measurement: association by literature curation

Genes (8):
- MOGAT3 (monoacylglycerol O-acyltransferase 3)
- LIPE (lipase E, hormone sensitive type)
- MOGAT1 (monoacylglycerol O-acyltransferase 1)
- ENPP6 (ectonucleotide pyrophosphatase/phosphodiesterase 6)
- MOGAT2 (monoacylglycerol O-acyltransferase 2)
- ACP6 (acid phosphatase 6, lysophosphatidic)
- MGLL (monoglyceride lipase)
- AGK (acylglycerol kinase)

Link: http://www.hmdb.ca/metabolites/HMDB11583
